Relations of Homo sapiens KAZALD1 in curated interaction databases, through Pathway Commons

KAZALD1 interacts with BAG6 (IntAct) [PMID 32814053]; HNRNPH1 (BioGRID) [PMID 26760575]; KLF11 (IntAct) [PMID 32814053]; RIGI (BioGRID) [PMID 32513696]; TOP3B (BioGRID) [PMID 35748872]; XPNPEP3 (BioGRID) [PMID 33961781]; ZNF101 (BioGRID) [PMID 33961781]; ZNF146 (BioGRID) [PMID 33961781]; ZNF444 (BioGRID) [PMID 33961781]; ZNF579 (BioGRID) [PMID 33961781]; ZNF627 (BioGRID) [PMID 33961781]; ZNF696 (BioGRID) [PMID 33961781]; ZNF709 (BioGRID) [PMID 33961781]; ZNF865 (BioGRID) [PMID 33961781].